type 1 diabetes mellitus 2
Homo sapiens, Alliance of Genome Resources disease annotations

A type 1 diabetes mellitus that has material basis in autosomal dominant inheritance of mutation of the INS gene on chromosome 11p15.5.

Identifier: DOID:0110741
Synonyms: IDDM2; insulin-dependent diabetes mellitus 2; T1D2
Parent terms: is a autosomal dominant disease; is a inherited metabolic disorder; is a type 1 diabetes mellitus
Evidence codes: IAGP association of genotype and phenotype; IEA electronic annotation

Associated genes (3):
- HK2 (hexokinase 2): implicated via orthology, IEA based on Hk2 (Mmu)
- IGF2 (insulin like growth factor 2): implicated via orthology, IEA based on Igf2 (Mmu)
- INS (insulin): implicated, IAGP
